GO term: regulation of monocyte differentiation
Species: Gallus gallus
Database: Gene Ontology annotations
Description: Any process that modulates the frequency, rate or extent of monocyte differentiation.
Identifier: GO:0045655
Parent terms: is a regulation of myeloid leukocyte differentiation
Regulates: regulates monocyte differentiation
Child terms with annotated genes: negative regulation of monocyte differentiation (2); positive regulation of monocyte differentiation (4)
Aspect: biological process
Evidence codes: IEA electronic annotation

Genes annotated directly (1):
- FOXP1 (forkhead box P1): involved in, IEA

Further genes annotated to more specific terms (6):
- CD74 (CD74 molecule)
- CDK6 (cyclin dependent kinase 6)
- DCSTAMP (dendrocyte expressed seven transmembrane protein)
- FES (FES proto-oncogene, tyrosine kinase)
- IL34 (interleukin 34)
- MYC (v-myc avian myelocytomatosis viral oncogene homolog)
